# Pachyonychia Congenita 2

Organism: Rattus norvegicus
Source: Rat Genome Database disease ontology annotations
Evidence codes: ISO sequence orthology

Genes annotated directly (1):
- Krt17 (keratin 17): ISO from OMIM; ISO from ClinVar PMID:11809119

Identifier: DOID:9004213
Synonyms: Jackson-Lawler Syndrome (Pc-2); Jackson-Lawler type pachyonychia congenita; Pachyonychia Congenita Type 2; PC2
Parent terms: is a pachyonychia congenita
